Organism: Homo sapiens
Source: KEA3, mentha library
Content: binding partners from mentha

Interacting proteins (12):
CDC37, CDC37L1, CTDSPL2, ELAVL1, FKBP5, HSP90AA1, HSP90AB1, OSBPL3, PDLIM1, PRR14L, TFCP2, UBP1

Kinase: STK35 (serine/threonine kinase 35)
